Organism: Mus musculus
Source: miEAA, GO Annotations indirect mature

microRNAs (4):
- mmu-miR-5110
- mmu-miR-5124a
- mmu-miR-540-5p
- mmu-miR-764-3p

microRNA set: sulfate:bicarbonate antiporter activity (GO:0015383)
